Organism: Mus musculus
Source: miEAA, miRTarBase mature

microRNAs (1):
- mmu-miR-17-5p

microRNA set: Pcf11
